Organism: Homo sapiens
Source: Harmonizome dataset TISSUES Text-mining Tissue Protein Expression Evidence Scores
Set type: tissue
Association: protein-tissue associations from automated text-mining of biomedical literature
Measurement: association by text-mining

Genes (21):
- TUBA1A (tubulin alpha 1a)
- IGLV2-8 (immunoglobulin lambda variable 2-8)
- SLURP1 (secreted LY6/PLAUR domain containing 1)
- H2BC18 (H2B clustered histone 18)
- H2BC26 (H2B clustered histone 26)
- H2BC9 (H2B clustered histone 9)
- H2BC5 (H2B clustered histone 5)
- H2BC1 (H2B clustered histone 1)
- H2BC7 (H2B clustered histone 7)
- H2BC4 (H2B clustered histone 4)
- SARS1 (seryl-tRNA synthetase 1)
- FBXO17 (F-box protein 17)
- ZKSCAN7 (zinc finger with KRAB and SCAN domains 7)
- MECOM (MDS1 and EVI1 complex locus)
- KLF10 (KLF transcription factor 10)
- CXCL1 (C-X-C motif chemokine ligand 1)
- ADCYAP1 (adenylate cyclase activating polypeptide 1)
- MNX1 (motor neuron and pancreas homeobox 1)
- GLUL (glutamate-ammonia ligase)
- ALPP (alkaline phosphatase, placental)
- CHAT (choline O-acetyltransferase)

Set: prostomium
The first body segment in annelids worms. It is in front of (but does not include) the mouth, being usually a small shelf- or lip-like extension over the dorsal side of the mouth. It sometimes bears antennae and eyes. By feeding, it often functions like a kind of overlip. The shape and composition of prostomium are important for annelid systematics. (BRENDA Tissue and Enzyme Source Ontology, BTO_0004198)
